Organism: Danio rerio
Source: FishEnrichr library Anatomy GeneRIF
Set type: genes linked to the term through PubMed papers that mention both

Genes (37):
- 192346
- anos1a (anosmin 1a)
- ar (androgen receptor)
- bmp2b (bone morphogenetic protein 2b)
- boc (BOC cell adhesion associated, oncogene regulated)
- cdo1 (cysteine dioxygenase, type I)
- cdx4 (caudal type homeobox 4)
- cyp26b1 (cytochrome P450 family 26 subfamily B member 1)
- cyp26c1 (cytochrome P450 family 26 subfamily C member 1)
- dbx1b (developing brain homeobox 1b)
- esrra (estrogen related receptor alpha)
- foxp2 (forkhead box P2)
- fzd7b (frizzled class receptor 7b)
- igf1 (insulin like growth factor 1)
- lef1 (lymphoid enhancer binding factor 1)
- lmo4b (LIM domain only 4b)
- meis1b (Meis homeobox 1 b)
- mycn (MYCN proto-oncogene, bHLH transcription factor)
- nlk2 (nemo-like kinase, type 2)
- nr2e1 (nuclear receptor subfamily 2, group E, member 1)
- nr2e3 (nuclear receptor subfamily 2, group E, member 3)
- olig2 (oligodendrocyte lineage transcription factor 2)
- otpb (orthopedia homeobox b)
- pax2a (paired box 2a)
- pax8 (paired box 8)
- pcdh19 (protocadherin 19)
- rax (retina and anterior neural fold homeobox)
- robo2 (roundabout, axon guidance receptor, homolog 2 (Drosophila))
- scarb2a (scavenger receptor class B, member 2a)
- sfrp1a (secreted frizzled-related protein 1a)
- six3b (SIX homeobox 3b)
- slit1a (slit homolog 1a (Drosophila))
- wdr81 (WD repeat domain 81)
- wls (Wnt ligand secretion mediator)
- zic1 (zic family member 1 (odd-paired homolog, Drosophila))
- znf503 (zinc finger protein 503)
- znf703 (zinc finger protein 703)

Gene set: presumptive brain
